type i diabetes mellitus
Homo sapiens, Harmonizome dataset HPO Gene-Disease Associations

A diabetes mellitus that results from the body's failure to produce insulin and has_material_basis_in autoimmune destruction of insulin-producing beta cells of the pancreas. (Human Disease Ontology, DOID_9744)

Link: http://compbio.charite.de/hpoweb/showterm?id=HP:0100651
Set type: phenotype
Association: gene-phenotype associations by mapping disease genes to disease phenotypes
Measurement: association by data aggregation

Genes (32):
LEMD3, MT-TF, LMNA, AKT2, MT-TS2, MT-ND6, SLC16A2, MT-ND1, MT-ND5, FOXP3, AIRE, EDA2R, MT-TS1, MT-TH, MT-TL1, PDX1, MT-CO3, EDA, DCAF17, MT-ND4, INS, PTF1A, MT-CO1, KCTD1, MT-TW,
PSTPIP1, SLC19A2, MT-TQ, SBDS, HNF1A, MT-CO2, CTNS
